TG(14:0/20:3n6/15:0)
Homo sapiens, Harmonizome dataset HMDB Metabolites of Enzymes

Link: http://www.hmdb.ca/metabolites/HMDB42602
Set type: metabolite
Association: protein-metabolite associations by manual literature curation
Measurement: association by literature curation

Genes (34):
- APOA1 (apolipoprotein A1)
- APOA4 (apolipoprotein A4)
- APOA5 (apolipoprotein A5)
- APOB (apolipoprotein B)
- APOC3 (apolipoprotein C3)
- APOE (apolipoprotein E)
- CD36 (CD36 molecule (CD36 blood group))
- CEL (carboxyl ester lipase)
- CES1 (carboxylesterase 1)
- CETP (cholesteryl ester transfer protein)
- CPT1A (carnitine palmitoyltransferase 1A)
- CPT1B (carnitine palmitoyltransferase 1B)
- CPT2 (carnitine palmitoyltransferase 2)
- DGAT1 (diacylglycerol O-acyltransferase 1)
- DGAT2 (diacylglycerol O-acyltransferase 2)
- LIPA (lipase A, lysosomal acid type)
- LIPC (lipase C, hepatic type)
- LIPE (lipase E, hormone sensitive type)
- LIPF (lipase F, gastric type)
- LIPG (lipase G, endothelial type)
- LPL (lipoprotein lipase)
- MGLL (monoglyceride lipase)
- MOGAT1 (monoacylglycerol O-acyltransferase 1)
- MOGAT2 (monoacylglycerol O-acyltransferase 2)
- MOGAT3 (monoacylglycerol O-acyltransferase 3)
- MTTP (microsomal triglyceride transfer protein)
- P4HB (prolyl 4-hydroxylase subunit beta)
- PLB1 (phospholipase B1)
- PNLIP (pancreatic lipase)
- PNLIPRP1 (pancreatic lipase related protein 1)
- PNLIPRP2 (pancreatic lipase related protein 2 (gene/pseudogene))
- PNPLA3 (patatin like domain 3, 1-acylglycerol-3-phosphate O-acyltransferase)
- PNPLA4 (patatin like domain 4, phospholipase and triacylglycerol lipase)
- SLC27A1 (solute carrier family 27 member 1)
